Phenotype: cornea opacity
Species: Rattus norvegicus
Database: Rat Genome Database, Mammalian Phenotype annotations
Description: complete or partial clouding of the cornea
Identifier: MP:0001314
Synonyms: corneal opacity; tunica cornea opacity
Parent terms: is a abnormal cornea morphology

Genes whose perturbation gives this phenotype (1):
- Gla (galactosidase, alpha): PMID:31253878
